vesicle organization
Mus musculus, miEAA, miRPathDB GO Biological process mature

microRNAs (2):
mmu-miR-1897-5p, mmu-miR-378b
